# long-term memory

Organism: Caenorhabditis elegans
Source: Gene Ontology annotations
Aspect: biological process
Evidence codes: IGI genetic interaction; IMP mutant phenotype

The memory process that deals with the storage, retrieval and modification of information a long time (typically weeks, months or years) after receiving that information. This type of memory is typically dependent on gene transcription regulated by second messenger activation.

Genes annotated directly (7):
- magi-1 (Guanylate kinase;Membrane-associated guanylate kinase, WW and PDZ domain-containing protein 2;PDZ domain-containing protein): involved in, IMP PMID:19242552
- add-1 (Adducin-related protein 1;Class II aldolase/adducin N-terminal domain-containing protein): involved in, IMP PMID:22307086
- kvs-4 (BTB domain-containing protein;putative voltage-gated potassium channel subunit kvs-4): involved in, IMP PMID:33259792
- gap-2 (Ras GTPase-activating protein gap-2): involved in, IGI with gap-1 PMID:26469632; IGI with gap-3 PMID:26469632; IMP PMID:26469632
- gap-1 (C2 domain-containing protein;GTPase Activating Protein family;Ras GTPase-activating protein gap-1): involved in, IGI with gap-2 PMID:26469632
- kvs-3 (BTB domain-containing protein): involved in, IMP PMID:33259792
- gap-3 (Ras-GAP domain-containing protein;SH2 domain-containing protein): involved in, IGI with gap-2 PMID:26469632; IMP PMID:26469632

Identifier: GO:0007616
Parent terms: is a memory
